protein targeting
Xenopus laevis, Gene Ontology annotations

The process of targeting specific proteins to particular regions of the cell, typically membrane-bounded subcellular organelles. Usually requires an organelle specific protein sequence motif.

Identifier: GO:0006605
Parent terms: is a establishment of protein localization
Child terms with annotated genes: protein targeting to membrane (22); protein targeting to vacuole (5); protein targeting to ER (21); protein targeting to Golgi apparatus (1)
Aspect: biological process
Evidence codes: IEA electronic annotation

Genes annotated directly (3):
- tomm20.S (translocase of outer mitochondrial membrane 20 homolog S homeolog): acts upstream of or within, IEA
- sec61g.L (SEC61 translocon gamma subunit L homeolog): acts upstream of or within, IEA
- sec61g.S (SEC61 translocon gamma subunit S homeolog): acts upstream of or within, IEA

Further genes annotated to more specific terms (28):
exoc4.L, m6pr.L, m6pr.S, mon1a.L, mon1b.S, sec63.L, sec63.S, srp14.L, srp14.S, srp19.L, srp19.S, srp54.L, srp54.S, srp68.L, srp68.S, srp72.S, srp9.L, srp9.S, srpra.L, ssr3.L, ssr3.S, tram1.L, tram1.S, tram2.L, tram2.S,
ubl4a.S, vps41.S, zdhhc15.L
